# Choanal atresia

Organism: Homo sapiens
Source: Human Phenotype Ontology gene annotations

Absence or abnormal closure of the choana (the posterior nasal aperture). Most embryologists believe that posterior choanal atresia results from a failure of rupture between the 35th and 38th day of fetal life of the partition which separates the bucconasal or buccopharyngeal membranes. The resultant choanal atresia may be unilateral or bilateral, bony or membranous, complete or incomplete. In over 90 per cent of cases the obstruction is bony, while in the remainder it is membranous. The bony type of atresia is commonly located 1-2 mm. anterior to the posterior edge of the hard palate, and the osseous septum varies in thickness from 1 to 10 mm. In the membranous form of choanal atresia the obstruction usually occurs further posteriorly. In approximately one third of cases the atresia is bilateral.

Genes with this phenotype in their diseases (121):
- ARID1B (AT-rich interaction domain 1B): Coffin-Siris syndrome 1 (OMIM:135900)
- SLX4 (SLX4 structure-specific endonuclease subunit): Fanconi anemia (ORPHA:84, occasional)
- SEMA3E (semaphorin 3E): CHARGE syndrome (ORPHA:138, frequent)
- FOXE1 (forkhead box E1): Bamforth-Lazarus syndrome (OMIM:241850, 2/4); Bamforth-Lazarus syndrome (ORPHA:1226, very frequent)
- GLI3 (GLI family zinc finger 3): Pallister-Hall syndrome (ORPHA:672, occasional); Pallister-Hall syndrome (OMIM:146510, 3/21)
- ADGRG1 (adhesion G protein-coupled receptor G1): Bilateral perisylvian polymicrogyria (ORPHA:98889, occasional)
- UFD1 (ubiquitin recognition factor in ER associated degradation 1): 22q11.2 deletion syndrome (ORPHA:567, occasional)
- ZMPSTE24 (zinc metallopeptidase STE24): Restrictive dermopathy (ORPHA:1662, occasional); restrictive dermopathy 1 (OMIM:275210)
- GP1BB (glycoprotein Ib platelet subunit beta): 22q11.2 deletion syndrome (ORPHA:567, occasional)
- RERE (arginine-glutamic acid dipeptide repeats): neurodevelopmental disorder with or without anomalies of the brain, eye, or heart (OMIM:616975, 1/10); RERE-related neurodevelopmental syndrome (ORPHA:494344, occasional)
- FANCC (FA complementation group C): Fanconi anemia (ORPHA:84, occasional)
- NIPBL (NIPBL cohesin loading factor): Cornelia de Lange syndrome (ORPHA:199, occasional); Cornelia de Lange syndrome 1 (OMIM:122470)
- EPCAM (epithelial cell adhesion molecule): Congenital tufting enteropathy (ORPHA:92050, very rare)
- CRIPTO (cripto, EGF-CFC family member): Microform holoprosencephaly (ORPHA:280200, very frequent)
- TCOF1 (treacle ribosome biogenesis factor 1): Treacher-Collins syndrome (ORPHA:861, occasional); Treacher Collins syndrome 1 (OMIM:154500, 9/60)
- SMC1A (structural maintenance of chromosomes 1A): developmental and epileptic encephalopathy, 85, with or without midline brain defects (OMIM:301044, 1/10); Cornelia de Lange syndrome (ORPHA:199, occasional)
- CHD7 (chromodomain helicase DNA binding protein 7): CHARGE syndrome (ORPHA:138, frequent); CHARGE syndrome (OMIM:214800, 34/69)
- TXNL4A (thioredoxin like 4A): choanal atresia-hearing loss-cardiac defects-craniofacial dysmorphism syndrome (OMIM:608572)
- TBX1 (T-box transcription factor 1): 22q11.2 deletion syndrome (ORPHA:567, occasional)
- FGFR1 (fibroblast growth factor receptor 1): hypogonadotropic hypogonadism 2 with or without anosmia (OMIM:147950); Microform holoprosencephaly (ORPHA:280200, very frequent); Osteoglosphonic dysplasia (ORPHA:2645, occasional); 2 more
- SPINT2 (serine peptidase inhibitor, Kunitz type 2): congenital secretory sodium diarrhea 3 (OMIM:270420, 10/22)
- FANCB (FA complementation group B): Fanconi anemia (ORPHA:84, occasional)
- HIRA (histone cell cycle regulator): 22q11.2 deletion syndrome (ORPHA:567, occasional)
- BCR (BCR activator of RhoGEF and GTPase): Distal 22q11.2 microdeletion syndrome (ORPHA:261330, occasional)
- ITCH (itchy E3 ubiquitin protein ligase): syndromic multisystem autoimmune disease due to ITCH deficiency (OMIM:613385, 1/1); Syndromic multisystem autoimmune disease due to Itch deficiency (ORPHA:228426, occasional)
- GLIS3 (GLIS family zinc finger 3): neonatal diabetes mellitus with congenital hypothyroidism (OMIM:610199, occasional)
- ERCC4 (ERCC excision repair 4, endonuclease catalytic subunit): Fanconi anemia (ORPHA:84, occasional)
- FANCI (FA complementation group I): Fanconi anemia (ORPHA:84, occasional)
- OFD1 (OFD1 centriole and centriolar satellite protein): Orofaciodigital syndrome type 1 (ORPHA:2750, occasional)
- WNT3 (Wnt family member 3): tetraamelia syndrome 1 (OMIM:273395, 1/3)
- FANCF (FA complementation group F): Fanconi anemia (ORPHA:84, occasional)
- NODAL (nodal growth differentiation factor): Microform holoprosencephaly (ORPHA:280200, very frequent)
- FGFR2 (fibroblast growth factor receptor 2): Antley-Bixler syndrome without genital anomalies or disordered steroidogenesis (OMIM:207410); Apert syndrome (ORPHA:87, occasional); Pfeiffer syndrome type 3 (ORPHA:93260, frequent); 7 more
- DLL1 (delta like canonical Notch ligand 1): Microform holoprosencephaly (ORPHA:280200, very frequent)
- FANCD2 (FA complementation group D2): Fanconi anemia (ORPHA:84, occasional)
- TP63 (tumor protein p63): ectrodactyly, ectodermal dysplasia, and cleft lip-palate syndrome 3 (OMIM:604292); EEC syndrome (ORPHA:1896, occasional)
- TBC1D32 (TBC1 domain family member 32): Alsahan-Harris syndrome (OMIM:621307, 2/8)
- CDH1 (cadherin 1): blepharocheilodontic syndrome 1 (OMIM:119580, 1/8)
- RFWD3 (ring finger and WD repeat domain 3): Fanconi anemia (ORPHA:84, occasional)
- DHCR7 (7-dehydrocholesterol reductase): Smith-Lemli-Opitz syndrome (ORPHA:818, occasional)
- FANCG (FA complementation group G): Fanconi anemia (ORPHA:84, occasional)
- WBP11 (WW domain binding protein 11): vertebral, cardiac, tracheoesophageal, renal, and limb defects (OMIM:619227, 1/11)
- PI4KA (phosphatidylinositol 4-kinase alpha): Bilateral perisylvian polymicrogyria (ORPHA:98889, occasional)
- POLR1B (RNA polymerase I subunit B): Treacher-Collins syndrome (ORPHA:861, occasional)
- FAM20C (FAM20C golgi associated secretory pathway kinase): lethal osteosclerotic bone dysplasia (OMIM:259775)
- RREB1 (ras responsive element binding protein 1): 22q11.2 deletion syndrome (ORPHA:567, occasional)
- FANCM (FA complementation group M): Fanconi anemia (ORPHA:84, occasional)
- XRCC2 (X-ray repair cross complementing 2): Fanconi anemia (ORPHA:84, occasional)
- ARVCF (ARVCF delta catenin family member): 22q11.2 deletion syndrome (ORPHA:567, occasional)
- BRD4 (bromodomain containing 4): Cornelia de Lange syndrome (ORPHA:199, occasional)
- POLR1D (RNA polymerase I and III subunit D): Treacher-Collins syndrome (ORPHA:861, occasional); Treacher Collins syndrome 2 (OMIM:613717, 1/5)
- FANCE (FA complementation group E): Fanconi anemia (ORPHA:84, occasional)
- PTH1R (parathyroid hormone 1 receptor): metaphyseal chondrodysplasia, Jansen type (OMIM:156400)
- PAICS (phosphoribosylaminoimidazole carboxylase and phosphoribosylaminoimidazolesuccinocarboxamide synthase): PHOSPHORIBOSYLAMINOIMIDAZOLE CARBOXYLASE DEFICIENCY (OMIM:619859, 1/2)
- WAC (WW domain containing adaptor with coiled-coil): Facial dysmorphism-developmental delay-behavioral abnormalities syndrome due to 10p11.21p12.31 microdeletion (ORPHA:284169, occasional)
- HDAC8 (histone deacetylase 8): Cornelia de Lange syndrome (ORPHA:199, occasional)
- MBTPS2 (membrane bound transcription factor peptidase, site 2): Ichthyosis follicularis-alopecia-photophobia syndrome (ORPHA:2273, occasional)
- KMT2D (lysine methyltransferase 2D): choanal atresia-athelia-hypothyroidism-delayed puberty-short stature syndrome (OMIM:620186, 2/9); Kabuki syndrome 1 (OMIM:147920, 8/8)
- POR (cytochrome p450 oxidoreductase): Congenital adrenal hyperplasia due to cytochrome P450 oxidoreductase deficiency (ORPHA:95699, occasional); Antley-Bixler syndrome without genital anomalies or disordered steroidogenesis (OMIM:207410); Antley-Bixler syndrome with genital anomalies and disordered steroidogenesis (OMIM:201750)
- SMC3 (structural maintenance of chromosomes 3): Cornelia de Lange syndrome (ORPHA:199, occasional)
- EFTUD2 (elongation factor Tu GTP binding domain containing 2): mandibulofacial dysostosis-microcephaly syndrome (OMIM:610536)
- PALB2 (partner and localizer of BRCA2): Fanconi anemia (ORPHA:84, occasional)
- GLI2 (GLI family zinc finger 2): Microform holoprosencephaly (ORPHA:280200, very frequent); holoprosencephaly 9 (OMIM:610829, 1/4)
- SRPX2 (sushi repeat containing protein X-linked 2): Bilateral perisylvian polymicrogyria (ORPHA:98889, occasional)
- SALL1 (spalt like transcription factor 1): Townes-Brocks syndrome 1 (OMIM:107480, 1/8)
- TWIST1 (twist family bHLH transcription factor 1): Sweeney-Cox syndrome (OMIM:617746, 1/2)
- FGF8 (fibroblast growth factor 8): Microform holoprosencephaly (ORPHA:280200, very frequent)
- BRCA1 (BRCA1 DNA repair associated): Fanconi anemia (ORPHA:84, occasional)
- NBN (nibrin): Nijmegen breakage syndrome (OMIM:251260)
- PTCH1 (patched 1): Microform holoprosencephaly (ORPHA:280200, very frequent)
- UBE2T (ubiquitin conjugating enzyme E2 T): Fanconi anemia (ORPHA:84, occasional)
- CRKL (CRK like proto-oncogene, adaptor protein): Distal 22q11.2 microdeletion syndrome (ORPHA:261330, occasional)
- USP9X (ubiquitin specific peptidase 9 X-linked): X-linked female restricted facial dysmorphism-short stature-choanal atresia-intellectual disability (ORPHA:480880, frequent); intellectual developmental disorder, X-linked 99, syndromic, female-restricted (OMIM:300968, 6/17)
- TGIF1 (TGFB induced factor homeobox 1): Microform holoprosencephaly (ORPHA:280200, very frequent)
- DHODH (dihydroorotate dehydrogenase (quinone)): postaxial acrofacial dysostosis (OMIM:263750)
- MED12 (mediator complex subunit 12): FG syndrome type 1 (ORPHA:93932, occasional); FG syndrome 1 (OMIM:305450)
- COMT (catechol-O-methyltransferase): 22q11.2 deletion syndrome (ORPHA:567, occasional)
- FAAP100 (FA core complex associated protein 100): Fanconi anemia (ORPHA:84, occasional)
- ANTXR1 (ANTXR cell adhesion molecule 1): GAPO syndrome (ORPHA:2067, occasional)
- RPS26 (ribosomal protein S26): Diamond-Blackfan anemia 10 (OMIM:613309, 1/4)
- GRIN2B (glutamate ionotropic receptor NMDA type subunit 2B): intellectual developmental disorder, autosomal dominant 6, with or without seizures (OMIM:613970, 1/6)
- POLR1A (RNA polymerase I subunit A): acrofacial dysostosis Cincinnati type (OMIM:616462, 1/3)
- MAPK1 (mitogen-activated protein kinase 1): Distal 22q11.2 microdeletion syndrome (ORPHA:261330, occasional)
- TCTN3 (tectonic family member 3): Orofaciodigital syndrome type 4 (ORPHA:2753, very frequent)
- NFIX (nuclear factor I X): Marshall-Smith syndrome (OMIM:602535); Marshall-Smith syndrome (ORPHA:561, occasional)
- SOX9 (SRY-box transcription factor 9): Isolated Pierre Robin sequence (ORPHA:718, occasional)
- BRCA2 (BRCA2 DNA repair associated): Fanconi anemia (ORPHA:84, occasional)
- FOXH1 (forkhead box H1): Microform holoprosencephaly (ORPHA:280200, very frequent)
- SMCHD1 (structural maintenance of chromosomes flexible hinge domain containing 1): arhinia, choanal atresia, and microphthalmia (OMIM:603457); Hyposmia-nasal and ocular hypoplasia-hypogonadotropic hypogonadism syndrome (ORPHA:2250, frequent)
- MAU2 (MAU2 sister chromatid cohesion factor): Cornelia de Lange syndrome (ORPHA:199, occasional)
- JMJD1C (jumonji domain containing 1C): 22q11.2 deletion syndrome (ORPHA:567, occasional)
- RPL11 (ribosomal protein L11): Diamond-Blackfan anemia 7 (OMIM:612562)
- DISP1 (dispatched RND transporter family member 1): Microform holoprosencephaly (ORPHA:280200, very frequent)
- RAD21 (RAD21 cohesin complex component): Cornelia de Lange syndrome (ORPHA:199, occasional)
- PTPN14 (protein tyrosine phosphatase non-receptor type 14): lymphedema-posterior choanal atresia syndrome (OMIM:613611, 7/7)
- FANCA (FA complementation group A): Fanconi anemia (ORPHA:84, occasional)
- CDC45 (cell division cycle 45): Meier-Gorlin syndrome 7 (OMIM:617063, 1/15)
- LMNA (lamin A/C): Restrictive dermopathy (ORPHA:1662, occasional)
- FANCL (FA complementation group L): Fanconi anemia (ORPHA:84, occasional)
- SALL4 (spalt like transcription factor 4): Duane-radial ray syndrome (OMIM:607323)
- CDON (cell adhesion associated, oncogene regulated): Microform holoprosencephaly (ORPHA:280200, very frequent)
- FGF10 (fibroblast growth factor 10): Lacrimoauriculodentodigital syndrome (ORPHA:2363, very rare)
- CHD6 (chromodomain helicase DNA binding protein 6): Hallermann-Streiff syndrome (ORPHA:2108, occasional)
- RAD51C (RAD51 paralog C): Fanconi anemia (ORPHA:84, occasional)
- ZIC2 (Zic family zinc finger 2): Microform holoprosencephaly (ORPHA:280200, very frequent)
- GAS1 (growth arrest specific 1): Microform holoprosencephaly (ORPHA:280200, very frequent)
- IGBP1 (immunoglobulin binding protein 1): corpus callosum, agenesis of, with impaired intellectual development, ocular coloboma, and micrognathia (OMIM:300472, 1/2); Corpus callosum agenesis-intellectual disability-coloboma-micrognathia syndrome (ORPHA:52055, frequent)
- SIX3 (SIX homeobox 3): Microform holoprosencephaly (ORPHA:280200, very frequent)
- ZNF335 (zinc finger protein 335): microcephalic primordial dwarfism due to ZNF335 deficiency (OMIM:615095)
- MAD2L2 (mitotic arrest deficient 2 like 2): Fanconi anemia (ORPHA:84, occasional)
- IRF6 (interferon regulatory factor 6): Autosomal dominant popliteal pterygium syndrome (ORPHA:1300, occasional)
- RAD51 (RAD51 recombinase): Fanconi anemia (ORPHA:84, occasional)
- SHH (sonic hedgehog signaling molecule): Microform holoprosencephaly (ORPHA:280200, very frequent); solitary median maxillary central incisor syndrome (OMIM:147250, 8/14)
- SEC24C (SEC24 homolog C, COPII component): 22q11.2 deletion syndrome (ORPHA:567, occasional)
- POLR1C (RNA polymerase I and III subunit C): Treacher-Collins syndrome (ORPHA:861, occasional)
- BRIP1 (BRCA1 interacting DNA helicase 1): Fanconi anemia (ORPHA:84, occasional)
- PTDSS1 (phosphatidylserine synthase 1): Lenz-Majewski hyperostotic dwarfism (OMIM:151050, 2/4); Lenz-Majewski hyperostotic dysplasia (ORPHA:2658, very frequent)
- FGFR3 (fibroblast growth factor receptor 3): Crouzon syndrome-acanthosis nigricans syndrome (OMIM:612247); Crouzon syndrome-acanthosis nigricans syndrome (ORPHA:93262, frequent); Lacrimoauriculodentodigital syndrome (ORPHA:2363, very rare)
- SUFU (SUFU negative regulator of hedgehog signaling): Microform holoprosencephaly (ORPHA:280200, very frequent)
- SLC12A2 (solute carrier family 12 member 2): Kilquist syndrome (OMIM:619080, 1/1)
- KDM6A (lysine demethylase 6A): Kabuki syndrome 1 (OMIM:147920, 8/8)

Further genes annotated to more specific terms (3):
- DCHS1 (dachsous cadherin-related 1)
- FAT4 (FAT atypical cadherin 4)
- SLC37A4 (solute carrier family 37 member 4)

Identifier: HP:0000453
Synonyms: Blockage of the rear opening of the nasal cavity
Parent terms: is a Abnormal choanae morphology
Child terms with annotated genes: Bilateral choanal atresia (10)
